Organism: Rattus norvegicus
Source: Rat Genome Database disease ontology annotations
Evidence codes: ISO sequence orthology

Genes annotated directly (1):
- Cacng2 (calcium voltage-gated channel auxiliary subunit gamma 2): ISO from OMIM; ISO from ClinVar PMID:21376300

Disease: autosomal dominant intellectual developmental disorder 10
An autosomal dominant intellectual developmental disorder that has material basis in an autosomal dominant mutation of the CACNG2 gene on chromosome 22q12.3.
Identifier: DOID:0070040
Synonyms: autosomal dominant mental retardation 10; autosomal dominant non-syndromic intellectual disability 10; CACNG2-RELATED CONDITION; INTELLECTUAL DISABILITY, AUTOSOMAL DOMINANT 10; MRD10
Parent terms: is a autosomal dominant intellectual developmental disorder
